Organism: Homo sapiens
Source: miEAA, GO Annotations indirect mature

microRNAs (3):
hsa-miR-130b-3p, hsa-miR-19b-3p, hsa-miR-21-5p

microRNA set: regulation of membrane depolarization during cardiac muscle cell action potential (GO:1900825)
